microRNA set: White adipose tissue
Species: Rattus norvegicus
Database: miEAA, Published expressed tissue mature

microRNAs (271):
rno-miR-196a-5p, rno-miR-322-5p, rno-miR-674-3p, rno-miR-411-3p, rno-miR-484, rno-miR-136-3p, rno-miR-320-3p, rno-let-7b, rno-miR-3564, rno-miR-3573-3p, rno-miR-190a-3p, rno-miR-328a-3p, rno-miR-466b-5p, rno-miR-193a-3p, rno-miR-194-5p, rno-miR-190a-5p, rno-miR-378a-3p, rno-miR-376a-3p, rno-miR-542-5p, rno-miR-212-3p, rno-miR-1-5p, rno-miR-466b-3p, rno-miR-136-5p, rno-miR-1188-3p, rno-miR-363-3p,
rno-miR-29c-5p, rno-miR-126a-5p, rno-miR-10a-5p, rno-miR-224-5p, rno-miR-1224, rno-miR-505-5p, rno-miR-324-5p, rno-miR-1949, rno-miR-352, rno-miR-409a-3p, rno-miR-150-5p, rno-miR-340-5p, rno-miR-667-3p, rno-miR-199a-3p, rno-miR-369-5p, rno-miR-664-3p, rno-miR-337-3p, rno-miR-29b-3p, rno-miR-107-3p, rno-miR-451-5p, rno-miR-300-3p, rno-miR-26a-5p, rno-miR-200a-3p, rno-miR-429, rno-miR-342-3p,
rno-miR-350, rno-miR-331-3p, rno-miR-301a-3p, rno-miR-3085, rno-miR-196b-5p, rno-miR-15b-5p, rno-miR-376c-3p, rno-miR-15b-3p, rno-miR-22-5p, rno-miR-140-5p, rno-miR-22-3p, rno-miR-101b-3p, rno-let-7c-1-3p, rno-miR-106b-5p, rno-miR-511-3p, rno-miR-28-5p, rno-miR-376b-3p, rno-miR-133a-3p, rno-miR-133c, rno-miR-384-5p, rno-miR-3549, rno-miR-2985, rno-miR-93-5p, rno-miR-20b-5p, rno-miR-218a-5p,
rno-miR-322-3p, rno-miR-199a-5p, rno-miR-223-3p, rno-miR-145-5p, rno-miR-10a-3p, rno-miR-25-3p, rno-miR-205, rno-miR-127-3p, rno-miR-125a-5p, rno-miR-421-3p, rno-miR-411-5p, rno-miR-327, rno-miR-1-3p, rno-let-7i, rno-miR-152-3p, rno-miR-598-3p, rno-miR-129-2-3p, rno-miR-494-3p, rno-miR-211-5p, rno-miR-181a-5p, rno-miR-455-5p, rno-miR-483-5p, rno-miR-290, rno-miR-139-3p, rno-miR-347,
rno-miR-9a-5p, rno-let-7e, rno-miR-125a-3p, rno-miR-450a-5p, rno-miR-23a-3p, rno-miR-410-3p, rno-miR-142-5p, rno-miR-192-5p, rno-miR-99b-5p, rno-miR-10b-5p, rno-miR-29a-5p, rno-miR-185-5p, rno-miR-154-5p, rno-miR-181c-5p, rno-miR-100-5p, rno-miR-126a-3p, rno-miR-3547, rno-miR-210-3p, rno-miR-362-3p, rno-miR-672-5p, rno-miR-30d-5p, rno-miR-221-3p, rno-miR-30e-3p, rno-miR-193a-5p, rno-miR-181a-1-3p,
rno-miR-378a-5p, rno-miR-24-3p, rno-miR-374-5p, rno-miR-30b-5p, rno-miR-365-3p, rno-miR-19b-3p, rno-miR-181b-5p, rno-miR-335, rno-miR-133b-3p, rno-miR-652-5p, rno-miR-16-5p, rno-miR-134-5p, rno-miR-339-3p, rno-miR-381-3p, rno-miR-7a-1-3p, rno-miR-341, rno-miR-582-5p, rno-miR-139-5p, rno-miR-326-3p, rno-miR-425-5p, rno-miR-29a-3p, rno-miR-495, rno-miR-222-3p, rno-miR-3562, rno-miR-130a-3p,
rno-miR-195-5p, rno-miR-370-3p, rno-let-7f-5p, rno-miR-503-5p, rno-miR-18a-5p, rno-miR-27a-3p, rno-miR-133a-5p, rno-miR-345-5p, rno-miR-148b-3p, rno-let-7d-3p, rno-miR-135b-5p, rno-miR-702-3p, rno-miR-500-3p, rno-miR-137-3p, rno-let-7a-1-3p, rno-miR-505-3p, rno-miR-652-3p, rno-miR-34a-3p, rno-miR-30a-3p, rno-miR-423-5p, rno-miR-29c-3p, rno-miR-202-3p, rno-miR-345-3p, rno-miR-298-5p, rno-miR-21-5p,
rno-miR-299a-5p, rno-miR-362-5p, rno-let-7b-3p, rno-miR-219a-5p, rno-miR-140-3p, rno-miR-542-3p, rno-miR-211-3p, rno-miR-328a-5p, rno-miR-23b-3p, rno-miR-186-5p, rno-miR-99a-5p, rno-miR-30b-3p, rno-miR-10b-3p, rno-miR-487b-3p, rno-miR-98-5p, rno-miR-3584-5p, rno-miR-532-5p, rno-miR-188-5p, rno-let-7d, rno-miR-33-5p, rno-miR-361-5p, rno-miR-135a-5p, rno-miR-324-3p, rno-miR-582-3p, rno-miR-30a-5p,
rno-miR-181d-5p, rno-miR-17-5p, rno-miR-144-5p, rno-miR-138-5p, rno-miR-99a-3p, rno-miR-203b-3p, rno-miR-3593-3p, rno-miR-92b-3p, rno-miR-196c-5p, rno-miR-466b-2-3p, rno-miR-674-5p, rno-miR-340-3p, rno-miR-382-5p, rno-miR-146a-5p, rno-miR-204-5p, rno-miR-143-5p, rno-miR-26b-5p, rno-miR-200b-3p, rno-miR-7b, rno-miR-497-5p, rno-miR-24-2-5p, rno-miR-101a-3p, rno-miR-150-3p, rno-miR-34c-5p, rno-miR-27b-3p,
rno-miR-338-3p, rno-miR-142-3p, rno-let-7c-5p, rno-miR-34a-5p, rno-miR-96-5p, rno-miR-146b-5p, rno-miR-379-5p, rno-miR-3557-3p, rno-let-7a-5p, rno-miR-103-3p, rno-miR-483-3p, rno-miR-30c-2-3p, rno-miR-92a-3p, rno-miR-214-3p, rno-miR-184, rno-miR-30c-1-3p, rno-miR-130b-3p, rno-miR-30e-5p, rno-miR-9a-3p, rno-miR-128-3p, rno-miR-434-3p, rno-miR-132-3p, rno-miR-145-3p, rno-miR-200c-3p, rno-miR-329-3p,
rno-miR-455-3p, rno-miR-19a-3p, rno-miR-872-5p, rno-miR-125b-5p, rno-miR-30c-5p, rno-miR-129-1-3p, rno-miR-203a-3p, rno-miR-532-3p, rno-miR-191a-3p, rno-miR-3559-5p, rno-miR-3544, rno-miR-499-5p, rno-miR-143-3p, rno-miR-31a-5p, rno-miR-296-5p, rno-miR-7a-5p, rno-miR-151-5p, rno-miR-1249, rno-miR-20a-5p, rno-miR-144-3p, rno-miR-34b-5p
